smad3-smad4 protein complex
Homo sapiens, Harmonizome dataset COMPARTMENTS Text-mining Protein Localization Evidence Scores

A heteromeric SMAD protein complex that contains SMAD3 and SMAD4. (Gene Ontology, GO_0071146)

Set type: cellular component
Association: protein-cellular component associations from automated text-mining of biomedical literature
Measurement: association by text-mining

Genes (22):
SMAD4 SMAD3 EID2 RNF111 SMAD2 SKIL TGFB1 TGFBR1 PPM1A SMAD5 FOXH1 JUNB SKI SMAD7 LEMD3 SMAD6 BMPR1A NKX2-1 JUN TGFBR2 APOC3 BCL2L11
